Gene list: regulation of oocyte maturation (GO:1900193)
Species: Caenorhabditis elegans
Database: WormEnrichr library Coexpression Predicted GO Biological Process 2018
Set type: genes predicted for the term from their co-expression with genes already linked to it

Genes (200):
aat-5, abts-3, ace-2, acy-2, aex-3, amt-3, avr-14, bar-1, bug-1, C09G1.4, cab-1, cal-4, camt-1, cca-1, ccb-1, cccp-1, cdka-1, ceh-14, cha-1, cho-1, ckr-2, clip-1, cmk-1, cpna-4, cpna-5,
daf-37, daf-38, daf-4, daf-5, daf-7, deg-3, dgk-1, dkf-2, dlk-1, dop-1, dop-2, dop-3, dop-5, dyc-1, dyn-1, eat-4, eat-6, egl-10, egl-19, egl-2, egl-21, egl-23, egl-3, egl-36, egl-4,
egl-8, exc-7, F10E7.9, F21D12.3, F54C9.7, flp-1, flp-9, frm-3, gap-1, gar-1, gar-2, gbb-1, gbb-2, gcy-15, gcy-18, gcy-28, gcy-8, glc-3, glr-1, glr-3, glr-5, gnrr-4, gon-1, gpa-3, gpa-7,
gpcp-1, grk-2, hda-4, hif-1, ida-1, irk-1, jnk-1, jph-1, K09E9.4, K11H12.9, kcc-2, kcnl-2, kin-1, kin-29, klu-1, klu-2, kvs-1, lgc-37, lgc-39, lgc-46, lgc-50, lgc-56, lgc-58, lin-14, lin-2,
lron-14, madd-4, madf-9, marc-5, mbl-1, mca-3, mec-1, mec-18, mec-4, mec-7, mec-9, mef-2, mgl-2, mgl-3, mod-1, myrf-1, nca-2, ncr-1, ncx-4, nep-2, nhr-6, nkb-1, nlg-1, nlp-14, nmr-1,
npr-16, npr-18, npr-28, npr-3, npr-4, nsf-1, olrn-1, pat-12, pde-1, pde-3, pde-4, pde-6, pdfr-1, pkc-1, plc-1, ptl-1, qui-1, rab-3, rbf-1, rga-6, rimb-1, saeg-1, sbt-1, scd-2, ser-3,
slo-1, slo-2, snet-1, snn-1, snt-1, snt-4, snt-5, sol-1, syd-1, tag-180, tax-6, tbc-16, tbc-8, tmc-1, tom-1, tpa-1, trk-1, trp-1, trp-2, twk-17, twk-39, twk-43, twnk-1, tyra-3, ubc-17,
ubc-21, unc-10, unc-103, unc-104, unc-11, unc-13, unc-14, unc-17, unc-18, unc-2, unc-25, unc-31, unc-36, unc-41, unc-43, unc-49, unc-53, unc-58, unc-64, unc-7, unc-77, unc-79, unc-80, unc-9, zfh-2
